Phenotype: chemical compound accumulation: abnormal (ceramide)
Species: Saccharomyces cerevisiae S288C
Database: Saccharomyces Genome Database phenotype annotations
Parent terms: is a chemical compound accumulation: abnormal

Genes whose perturbation gives this phenotype (1):
- MDM1 (Mdm1p): null, classical genetics, synthetic complete (SCD), reduction in levels of C24PHC and C26DHC, and increased accumulation of C26PHC, all very-long-chain  PMID:42202073
